Organism: Homo sapiens
Source: DisGeNET, curated associations
Class: Disease or Syndrome

Associated genes (8):
- CSF3 (colony stimulating factor 3): score 0.40; CTD; 4 papers
- TPMT (thiopurine S-methyltransferase): score 0.40; CTD; 3 papers
- MTHFR (methylenetetrahydrofolate reductase): score 0.38; CTD; 1 papers
- IFNA2 (interferon alpha 2): score 0.31; CTD; 5 papers
- IL2 (interleukin 2): score 0.31; CTD; 1 papers
- IL3 (interleukin 3): score 0.31; CTD; 1 papers
- NAT2 (N-acetyltransferase 2): score 0.30; CTD; 1 papers
- ASPG (asparaginase): score 0.30; CTD; 1 papers

Disease: Leukopenia
UMLS: C0023530
